# LHX4 (LIM homeobox 4)

Organism: Homo sapiens
Source: ChEA3 tissue library, hematopoietic
Content: genes co-expressed with the factor in samples of this tissue

Co-expressed genes (300):
RP11-5O23.1, RP11-820I16.2, RP11-1H15.1, IFT54, SLC25A31, ZNF614, AC012354.8, RP11-185O21.1, CTC-370J7.1, ENPP7P11, FAM185A, MRPS21P1, RP11-553D4.2, RP11-231C14.8, ATP5MFP6, RP11-697H9.5, RPL7P7, RP11-290L1.4, LL22NC03-88E1.17, OSTCP8, NDUFA9P1, CTC-360J11.4, DNAJA1P5, PYY, ZNF446,
GAPDHS, NKTR, CTD-2538A21.1, RP11-288K12.1, RPL6P8, RP11-397G5.2, RP11-10L12.1, SUMO2P16, RP3-472M2.2, OR5AM1P, TMEM225, EIF3EP1, HNRNPA3P7, SVIL2P, CCL11, RPS26P8, EFNA3, RP5-1099D15.1, SEC22C, B3GALT1, ENPP7P12, RP11-383J24.2, ZBTB49, SLC25A38, CD200,
RPL21P44, RP11-413E1.2, RPL23AP55, RP11-452K12.6, TTC17, GPS2P1, RPL9P7, RP11-144C15.1, CYP4Z1, HNRNPA1P41, ZDHHC18, RP1-172N19.3, ECHDC3, HERC1, RP11-378J18.10, AC125238.3, MANBAL, C8orf89, MTRF1, RP5-1022E24.6, SYT2, SOCS2, POLR1C, TARS3, DLG2,
ARHGAP23P1, UBXN2B, RP11-686D22.7, MRPS35, RP11-458F8.1, MAOB, ZKSCAN1, CKMT2, MCRIP2P1, ZNF691, DEPDC5, HTT, RP11-335G20.7, RP11-134G8.6, SFT2D1, CFAP100, RP11-325O24.1, NCOA3, AGAP6, SLC26A6, HMGB1P35, RP11-686D22.3, SH3GL3, METTL3, FDPSP8,
TFF1, ZNF165, NDUFA5P2, ENPP7P8, NUDT16, NEK9, MAP7D3, PPP2R5C, SNRPGP4, ZNF16, DYTN, ATP5MFP3, GALNTL6, RPL39P26, AGO1, OLFML2A, MFAP3L, TET2, MTND4P25, SLC25A27, COQ9, CTC-493P15.2, SLC6A17, GLUD1P3, CIMAP3,
CFAP53, MAP2K6, AMY2B, SVBP, EPDR1, HERC2P2, RP11-1021N1.1, GOLGA8R, ZNF324, DENND10, PGBD2, HCFC2, ATAD2, NBEAL1, LHFPL2, RP11-346J10.2, BIVM, YBX1P3, MMADHC, SPDYE14, UBE2V1P2, CXCR6, NCAPD2, HTR1DP1, N4BP2L2,
TRPS1, OSTCP1, MC1R, NUP85, MUC7, CEP70, RP11-1415C14.3, SLC2A8, NF1, KDM5A, PCDH9, EEF2K, KIT, GPR18, HPS4, GRK4, RP11-141C7.2, ICOS, PARD3, RP11-927P21.12, OR13C4, HEPACAM2, TFB1M, CCL23, LSM8,
RPF1, MSH5, AREL1, TPMTP2, CFI, PCYOX1, SUMO2P14, OR52U1P, RP11-423F24.3, MAP3K5, DDX59, TAS2R30, MBOAT1, GATAD2B, RP11-346J10.3, RP11-188P8.3, TTC39B, MCF2, EXOC6B, SUDS3P1, ACSM3, MTATP6P13, AC011933.2, ALDOC, SPAG11B,
GUSBP6, SOCS5, ZBTB37, NARS2, ZFAND6, CTD-2275D10.2, HSPE1P20, PGGT1BP1, RP11-453E17.3, SERPINA2, MED20, RAMP1, AC011295.1, AC008592.3, HEATR5A, ASAH2, TAF7, SESN3, BRMS1L, DPH3P1, BRWD3, ST6GALNAC2, RP11-331F4.4, AP3S2, LL22NC03-80A10.6,
ADAMTSL5, MFAP4, ZNF793, AFAP1L1, PPME1, FAM238A, MAP7, CTB-51E13.1, FOXRED1, MAPK7, ADPRM, AC104534.3, ZNF84, GIMAP2, HAAO, DOCK5, PAPSS1, RP4-687K1.2, RP11-616K22.1, BDH2, DNAJB4, LRRN3, RP11-417B4.3, BCLAF3, RP11-75L1.2,
RP4-717I23.2, AC096949.1, HNF1A, NYNRIN, DYNLL1P4, MAP4K5, FOCAD, MPRIPP1, PRPF38A, RP11-3K16.1, GOLGA6L11P, CD300LF, GAPVD1, NBPF9, AP000275.65, NF1P10, DSC2, SCN4B, AC006116.13, PTPN9, SRGAP2B, ANAPC1P1, CTBS, RP11-74B21.1, KCNA1,
ORC5, VAX1, SLC25A5P7, HEXIM2, COPS7A, RHOQP2, PIBF1, RP11-793H4.1, SAT1, SIRAL2, ARSD, ZPLD1, SPATA16, GSKIP, CDYL2, LINC01347, HTR5BP, H2AZ2, KNOP1P2, PREX2, NDUFS2, PEX19, HMGN1P8, ARAF, CSPG4P3Y
